Organism: Mus musculus
Source: TransmiR v3, literature

Repressed microRNAs (1):
- mmu-mir-351: Hepatic stellate cells, ChIP; PMID 29255036

Transcription factor: Irf2 (interferon regulatory factor 2)
